Organism: Saccharomyces cerevisiae S288C
Source: Gene Ontology annotations
Aspect: cellular component
Evidence codes: IBA biological aspect of ancestor; IEA electronic annotation; IMP mutant phenotype; IPI physical interaction

Genes annotated directly (5):
- VPS5 (sorting nexin 1): part of, IMP PMID:9700157; IPI PMID:9700157; IPI with VPS29, VPS35, VPS17 PMID:9700157; IEA
- VPS29: part of, IMP PMID:9700157; IPI PMID:9700157; IPI with VPS35 PMID:9700157; IBA
- PEP8: part of, IMP PMID:9700157; IPI PMID:9700157; IPI with VPS29, VPS35, VPS5, VPS17 PMID:9700157; IEA
- VPS35: part of, IMP PMID:9700157; IPI PMID:9700157; IBA
- VPS17: part of, IMP PMID:9700157; IPI PMID:9700157; IPI with VPS29, VPS35, VPS5 PMID:9700157; IEA

Further genes annotated to more specific terms (1):
- VPS501 (sorting nexin family protein)

GO term: retromer complex
A conserved hetero-pentameric membrane-associated complex involved in retrograde transport from endosomes to the Golgi apparatus. The budding yeast retromer comprises Vps35p, Vps29p, Vps26p, Vps5p, and Vps17p. The mammalian complex shows slight variation in composition compared to yeast, and comprises SNX1 or SNX2, SNX5 or SNX6, VPS26A or VPS26B, VPS29, and VPS35.
Identifier: GO:0030904
Parent terms: is a membrane protein complex; part of endomembrane system
Child terms with annotated genes: retromer, tubulation complex (3); retromer, cargo-selective complex (3)
